# pyruvate kinase activity

Organism: Xenopus tropicalis
Source: Gene Ontology annotations
Aspect: molecular function
Evidence codes: IBA biological aspect of ancestor; IEA electronic annotation

Catalysis of the reaction: ADP + H+ + phosphoenolpyruvate = ATP + pyruvate.

Genes annotated directly (2):
- pkm (pyruvate kinase M1/2): enables, IEA; IBA
- pklr (pyruvate kinase L/R): enables, IEA; IBA

Identifier: GO:0004743
Parent terms: is a phosphotransferase activity, alcohol group as acceptor
